Pterygium
Homo sapiens, Enrichr library Jensen TISSUES

Set type: genes or proteins expressed in a tissue or cell type
Resource: http://tissues.jensenlab.org/

Genes (10):
- IRF6 (interferon regulatory factor 6)
- TP53 (tumor protein p53)
- DOK7 (docking protein 7)
- CHRNG (cholinergic receptor nicotinic gamma subunit)
- CHRNA1 (cholinergic receptor nicotinic alpha 1 subunit)
- KRT4 (keratin 4)
- CHRNB1 (cholinergic receptor nicotinic beta 1 subunit)
- CHRND (cholinergic receptor nicotinic delta subunit)
- RIPK4 (receptor interacting serine/threonine kinase 4)
- FLVCR2 (FLVCR choline and putative heme transporter 2)
